'de novo' pyrimidine nucleobase biosynthetic process
Caenorhabditis elegans, Gene Ontology annotations

The chemical reactions and pathways resulting in the formation of pyrimidine nucleobases, 1,3-diazine, organic nitrogenous bases, beginning with the synthesis of a pyrimidine ring from simpler precursors.

Identifier: GO:0006207
Synonyms: 'de novo' pyrimidine base anabolism; 'de novo' pyrimidine base biosynthesis; 'de novo' pyrimidine base biosynthetic process; 'de novo' pyrimidine base formation; 'de novo' pyrimidine base synthesis
Parent terms: is a pyrimidine nucleobase biosynthetic process
Aspect: biological process
Evidence codes: IBA biological aspect of ancestor; IEA electronic annotation

Genes annotated directly (5):
- F40F8.1 (UMP-CMP kinase;UMP-CMP kinase 2): involved in, IEA
- pyr-1 (Glutamine-dependent carbamoyl-phosphate synthase): involved in, IEA; IBA
- C29F7.3 (UMP-CMP kinase 1): involved in, IEA
- dhod-1 (Dihydroorotate dehydrogenase (quinone), mitochondrial): involved in, IEA; IBA
- umps-1 (Orotidine 5'-phosphate decarboxylase): involved in, IEA
